GO term: 5-formyltetrahydrofolate cyclo-ligase activity
Species: Macaca mulatta
Database: Gene Ontology annotations
Description: Catalysis of the reaction: 5-formyltetrahydrofolate + ATP = 5,10-methenyltetrahydrofolate + ADP + H+ + phosphate.
Identifier: GO:0030272
Parent terms: is a cyclo-ligase activity
Aspect: molecular function
Evidence codes: IBA biological aspect of ancestor; IEA electronic annotation

Genes annotated directly (1):
- MTHFS (methenyltetrahydrofolate synthetase): enables, IBA; IEA
